growth cone (GO:0030426)
Mus musculus, miEAA, GO Annotations indirect mature

microRNAs (236):
mmu-miR-344e-3p, mmu-miR-466b-3p, mmu-miR-5113, mmu-miR-466k, mmu-miR-5119, mmu-miR-5127, mmu-miR-20b-5p, mmu-miR-7b-5p, mmu-miR-466f-3p, mmu-miR-208b-3p, mmu-miR-669m-3p, mmu-miR-741-3p, mmu-miR-466q, mmu-miR-883a-5p, mmu-miR-149-5p, mmu-miR-15b-5p, mmu-miR-15a-5p, mmu-miR-208a-5p, mmu-miR-24-3p, mmu-miR-669c-3p, mmu-miR-214-3p, mmu-miR-344-3p, mmu-miR-135a-5p, mmu-miR-10b-5p, mmu-miR-1894-3p,
mmu-miR-146b-5p, mmu-miR-3110-5p, mmu-miR-34a-5p, mmu-miR-466n-3p, mmu-miR-3473c, mmu-miR-133a-3p, mmu-miR-669h-3p, mmu-miR-367-3p, mmu-miR-19a-3p, mmu-miR-206-3p, mmu-miR-205-5p, mmu-miR-669g, mmu-miR-30d-5p, mmu-miR-134-5p, mmu-miR-3470b, mmu-miR-130a-3p, mmu-miR-3064-5p, mmu-miR-669d-5p, mmu-miR-674-5p, mmu-miR-375-3p, mmu-miR-467g, mmu-miR-93-5p, mmu-miR-34b-5p, mmu-miR-297a-5p, mmu-miR-466h-5p,
mmu-miR-377-3p, mmu-miR-466m-5p, mmu-miR-1942, mmu-miR-5125, mmu-miR-3102-3p, mmu-miR-3572-3p, mmu-miR-208a-3p, mmu-miR-21a-3p, mmu-miR-185-5p, mmu-miR-3967, mmu-miR-301a-3p, mmu-miR-758-3p, mmu-miR-101b-3p, mmu-miR-301b-3p, mmu-miR-497a-5p, mmu-miR-466o-3p, mmu-miR-679-3p, mmu-miR-3067-5p, mmu-miR-105, mmu-miR-223-3p, mmu-miR-324-3p, mmu-miR-335-3p, mmu-miR-466l-3p, mmu-miR-339-5p, mmu-miR-107-3p,
mmu-miR-362-5p, mmu-miR-1943-5p, mmu-miR-1195, mmu-miR-466p-3p, mmu-miR-138-5p, mmu-miR-466d-3p, mmu-miR-30b-5p, mmu-miR-132-3p, mmu-miR-204-5p, mmu-miR-20a-5p, mmu-miR-297c-5p, mmu-miR-3471, mmu-miR-25-3p, mmu-miR-211-5p, mmu-miR-672-3p, mmu-miR-92b-3p, mmu-miR-3061-3p, mmu-let-7b-5p, mmu-miR-7a-2-3p, mmu-miR-124-5p, mmu-miR-338-5p, mmu-miR-1264-3p, mmu-miR-30e-5p, mmu-miR-1896, mmu-miR-344f-5p,
mmu-miR-384-5p, mmu-miR-16-5p, mmu-miR-696, mmu-miR-665-3p, mmu-miR-155-5p, mmu-miR-27a-3p, mmu-miR-188-3p, mmu-miR-136-5p, mmu-miR-345-3p, mmu-miR-466e-3p, mmu-miR-144-3p, mmu-miR-5121, mmu-miR-27b-3p, mmu-miR-466m-3p, mmu-miR-669f-3p, mmu-miR-200b-3p, mmu-miR-743b-5p, mmu-miR-3078-5p, mmu-miR-709, mmu-miR-22-3p, mmu-miR-694, mmu-miR-466c-3p, mmu-miR-3108-5p, mmu-miR-195a-5p, mmu-miR-217-5p,
mmu-miR-32-5p, mmu-miR-1969, mmu-miR-17-5p, mmu-miR-466d-5p, mmu-miR-30c-5p, mmu-miR-3470a, mmu-miR-1192, mmu-miR-342-3p, mmu-miR-5126, mmu-miR-297b-5p, mmu-miR-3085-3p, mmu-miR-669e-5p, mmu-miR-5101, mmu-miR-761, mmu-miR-152-3p, mmu-miR-320-3p, mmu-miR-337-3p, mmu-miR-200a-3p, mmu-miR-467f, mmu-miR-3473d, mmu-miR-1249-3p, mmu-miR-106a-5p, mmu-miR-1a-3p, mmu-miR-343, mmu-miR-129-5p,
mmu-miR-146a-5p, mmu-miR-33-5p, mmu-miR-431-5p, mmu-miR-466l-5p, mmu-miR-677-5p, mmu-miR-539-5p, mmu-miR-7a-1-3p, mmu-miR-882, mmu-miR-203-3p, mmu-let-7e-5p, mmu-miR-875-3p, mmu-miR-291b-3p, mmu-miR-150-5p, mmu-miR-466a-3p, mmu-miR-10a-5p, mmu-miR-802-5p, mmu-miR-669m-5p, mmu-miR-141-3p, mmu-miR-128-3p, mmu-miR-452-3p, mmu-miR-2183, mmu-miR-742-3p, mmu-miR-374b-5p, mmu-miR-199a-5p, mmu-miR-1906,
mmu-miR-9-5p, mmu-miR-3473a, mmu-miR-451a, mmu-miR-148b-3p, mmu-miR-106b-5p, mmu-miR-5098, mmu-miR-668-3p, mmu-miR-201-5p, mmu-miR-466i-3p, mmu-miR-190a-5p, mmu-miR-362-3p, mmu-miR-499-5p, mmu-miR-3089-5p, mmu-miR-466j, mmu-miR-186-5p, mmu-miR-210-3p, mmu-miR-29a-3p, mmu-miR-421-5p, mmu-miR-340-5p, mmu-miR-654-3p, mmu-miR-130b-3p, mmu-miR-425-5p, mmu-miR-541-5p, mmu-miR-101a-3p, mmu-miR-297b-3p,
mmu-miR-410-3p, mmu-miR-124-3p, mmu-miR-30a-5p, mmu-miR-466i-5p, mmu-miR-1190, mmu-miR-466n-5p, mmu-miR-568, mmu-miR-669k-3p, mmu-miR-764-5p, mmu-miR-212-5p, mmu-miR-1931, mmu-miR-133b-3p, mmu-miR-363-3p, mmu-miR-483-5p, mmu-miR-3057-3p, mmu-miR-218-5p, mmu-miR-1907, mmu-miR-495-3p, mmu-miR-344d-3p, mmu-miR-322-5p, mmu-miR-26a-5p, mmu-miR-148a-3p, mmu-miR-3065-5p, mmu-miR-19b-3p, mmu-miR-3087-3p,
mmu-miR-721, mmu-miR-129-1-3p, mmu-miR-804, mmu-miR-329-3p, mmu-miR-103-3p, mmu-miR-92a-3p, mmu-miR-29b-3p, mmu-miR-706, mmu-miR-129-2-3p, mmu-miR-181a-5p, mmu-miR-143-5p
